# Decreased Compact Bone Thickness MP:0000135

Organism: Mus musculus
Source: Enrichr library MGI Mammalian Phenotype Level 4 2024
Set type: genes associated with a phenotype
Resource: http://www.informatics.jax.org/

Genes (68):
Akr1a1, Ank, Bgn, Clcn7, Cldn18, Cnot3, Col1a1, Col1a2, Creb3l1, Csf1, Csf1r, Dll3, Eif2ak3, Esr1, F2r, Fam20c, Fgf23, Fgfr3, Fig4, Flnb, Fzd9, Galc, Gna11, GULOP, Iapp,
Ifitm5, Ifngr1, Ighm, Il6, Il6st, Inpp5d, Irs1, Isg15, Kitl, Kl, Klf10, Lmna, Mchr1, Msx2, Ncor2, Nfix, Nlrp3, Notch2, Notch3, P3h4, Pax8, Phex, Phospho1, Runx2, Runx3,
Samd4, Scube2, Sfrp4, Slc30a5, Snx10, Src, Tcirg1, Thra, Thrb, Tle4, Tmem119, Tnfrsf11a, Trpv5, Tshr, Vdr, Wnt16, Wwox, Zmpste24
